AP001062.8
Homo sapiens, miEAA, NPInter mature

microRNAs (3):
hsa-miR-338-3p hsa-miR-106a-3p hsa-miR-503-3p
